# positive regulation of DNA-directed DNA polymerase activity

Organism: Macaca mulatta
Source: Gene Ontology annotations
Aspect: biological process
Evidence codes: IBA biological aspect of ancestor

Any process that activates or increases the frequency, rate or extent of DNA-directed DNA polymerase activity.

Genes annotated directly (1):
- DERPC (DERPC proline and glycine rich nuclear protein): involved in, IBA

Identifier: GO:1900264
Synonyms: activation of deoxynucleoside-triphosphate:DNA deoxynucleotidyltransferase (DNA-directed) activity; activation of deoxyribonucleic acid duplicase activity; activation of deoxyribonucleic duplicase activity; activation of DNA duplicase activity; activation of DNA nucleotidyltransferase (DNA-directed) activity; activation of DNA replicase activity
Parent terms: is a positive regulation of catalytic activity; is a regulation of transferase activity; is a positive regulation of DNA biosynthetic process
